mushroom body calyx arborizing neuron 2
Drosophila melanogaster, Alliance of Genome Resources curated wild-type expression

A neuron whose cell body is located in a cluster of 2-3 cells in the posterior superior medial protocerebrum of the adult brain, close to the pars intercerebralis (Tanaka et al., 2014). The cell body fiber runs ventrally and bifurcates near the protocerebral bridge to form a laterodorsal and a lateroventral projection. The dorsal projection arborizes in the superior and inferior neuropils, with some branches entering the accessory calyx of the mushroom body. Some of these fibers connect the accessory calyx and the ventral peripheral zone of the main calyx. The ventral projection forms extensive arborization in the superior and inferior neuropils, and further projects to the posteriorlateral protocerebrum.

Identifier: FBbt:00100228
Synonyms: MB-C2
Parent terms: is a supraesophageal ganglion neuron; is a adult interneuron; is a mushroom body extrinsic neuron; part of adult brain

Genes expressed here (1):
- NFAT (NFAT nuclear factor): (adult stage, in situ reporter); (adult stage, in situ reporter) PMID:18395827
